bronchopulmonary dysplasia
Saccharomyces cerevisiae S288C, Alliance of Genome Resources disease annotations

A lung disease that is characterized by underdeveloped lungs in newborns that can be easily irritated or inflamed after birth resulting in damage to the alveoli of the lungs and bronchi. Most newborns who develop BPD are born more than 10 weeks before their due dates, weigh less than 2 pounds at birth, and have breathing problems.

Identifier: DOID:11650
Synonyms: bronchopulmonary dysplasia of newborn; bronchopulmonary dysplasias; Chronic lung disease of prematurity; Neonatal chronic lung disease; neonatal chronic respiratory disease; perinatal bronchopulmonary dysplasia
Parent terms: is a Ventilator-Induced Lung Injury; is a Premature Infant Diseases
Evidence codes: IEA electronic annotation

Associated genes (4):
- CTS2 (putative chitinase): marker via orthology, IEA based on CHI3L1 (Hsa)
- GTT2 (glutathione transferase GTT2): implicated via orthology, IEA based on GSTT1 (Hsa)
- CTT1 (catalase T): implicated via orthology, IEA based on Cat (Rno)
- CTA1 (catalase A): implicated via orthology, IEA based on Cat (Rno)
